# nucleotide-excision repair, DNA damage recognition

Organism: Drosophila melanogaster
Source: Gene Ontology annotations
Aspect: biological process
Evidence codes: IBA biological aspect of ancestor

The identification of lesions in DNA, such as pyrimidine-dimers, intrastrand cross-links, and bulky adducts. The wide range of substrate specificity suggests the repair complex recognizes distortions in the DNA helix.

Genes annotated directly (1):
- Xpac (Xeroderma pigmentosum group A-like): involved in, IBA

Identifier: GO:0000715
Parent terms: is a chromosome organization; part of nucleotide-excision repair
